COLO-818
Homo sapiens, Harmonizome dataset Klijn et al., Nat. Biotechnol., 2015 Cell Line Gene Expression Profiles

Set type: cell line
Association: gene-cell line associations by differential expression of gene across cell lines
Measurement: gene expression by RNA-seq

High expression (836):
TAMALIN LIF ACVR1 TRPV4 CD276 HTRA2 EMILIN1 EIF2AK4 ANK3 CSPG4 LOC90834 DMTN SEC61A1 IFFO1 HERC2 LOXL3 SH3PXD2A PITPNM2 FRMD5 COL9A3 LOC100128979 RPL23AP82 EHD4 MICALL2 TRAF1
CADM4 HAPLN3 MUL1 SDC3 AEBP1 LMF2 SH2B3 KLHL21 SLC4A3 TTC23 PDGFA ECM1 SSH1 LOXL4 PIN4P1 SPATA13 SCARF2 S100A1 GARIN1A NFATC2 SFXN5 NR4A1 SELENON KDELR3 WSB2
CKAP2L LINC01465 NPTXR MIR1178 PRNP NGFR NUP50-DT SPRED1 SYNM GPC1 TMTC2 SUN2 CIT MELTF-AS1 CCDC142 MELTF PGM3 PLAT TYRO3 SEC14L2 LCTL POTEF ATG101 SASH1 IGFBP2
RPS19BP1 MPZ PLOD3 FRMD8 SHC4 PMP22 FLJ42351 SNORD83B KCNC4 GLB1L EMC7 OSBPL3 DPY19L1 SZT2 SPTBN5 ULBP3 TYW5 OPN1SW OSBP2 SIPA1L2 MOSMO PRICKLE2 SLC35E4 SEMA3B AP5Z1
MICAL3 ABR OAF RCAN1 NPHP3 COPG1 SHISA4 PMEPA1 TMEM234 B4GALT6 GALNT2 SERPINE2 RAB8B TRIOBP CREB3L2 HYI MAPKBP1 SECISBP2L SMTN CLASP1 ANKH PSMD6 SNORD83A SNORD139 STARD13
CEMIP ASTN2 CLN8 TTC19 TGOLN2 SRGAP2B TVP23C CSRP2 ZCCHC24 CHPF RAB13 AAK1 HR LOC100506136 PLXNB3 TBC1D10A HERC2P10 PGAP6 SLC66A1 BIN3 PSMD6-AS2 MIA-RAB4B GAD1 RCN2 B4GALNT1
ABCB9 PTPN9 CEMIP2 MEX3C MAN2A2 ZNF827 C8orf58 SCAND2P RNF215 PCDH12 P3H1 TMEM87A SELENOS CHST3 TOR1AIP1 TLN2 KNL1 LHFPL2 RHBDD3 RHBDF1 ITGB8 KDELR2 TNC THBS2 KLF9
TACR2 TMEM106A CLDN20 MIR671 SPTBN1 ARHGEF11 DAG1 GAS2L3 DZIP1L KREMEN1 ARHGEF40 SHROOM2 PCDHGA11 STK11IP BBS5 GUCD1 UBR1 CBARP NCK2 BCAP29 SYNE3 FKBP14 IL17RA RHOC CDC50A
PLXND1 CYB5R2 PLPP3 AKAP6 ZSWIM8-AS1 ECE1 FERMT3 MMP15 FAM131B ZSWIM8 NDEL1 KIAA1549L UXS1 MCAM PITPNA ZBTB20 SPRED2 FAM120B SNORD12B HJURP ITGA5 CHST11 LOC100652925 ZFAND2A PGAM2
NUP50 KLHL29 PRC1-AS1 SLC5A4 PANX2 FURIN TLCD3A CHST14 RPN1 ALDH1A3 CNP LRP8 FOXD2 SCUBE3 COPZ2 PCOLCE IGFBP3 FCHSD1 P2RX6 PCOLCE-AS1 CUEDC1 TRAPPC14 PCDHGC3 SLC26A10P ABHD2
SPPL2A INMT-MINDY4 CTSK IRS2 MTCL2 SRGAP2 FZD1 LAMB1 DNAJC13 GRB10 SH3BP5 ARPC1B KCTD17 SPRY4 LOC100288637 RAB7A CCDC9B CNPY2 GTSE1 ACADVL RFTN2 ATXN7 MYO5A AFAP1L1 DPP8
HOXA5 TRMU SNX10 ADPGK-AS1 IGSF3 XRCC1 INKA2 TMEM184B PCDHGA3 KIRREL1 LOC100507131 ATP13A2 PTPN12 PPP1R3F PCDHGB4 PCDHGA6 KIF28P PCDHGB3 ANKRD54 ADPGK PCDHGA5 PCYT1A FAM86DP DNAJB2 PCDHGA4
PCDHGB5 PCDHGA8 RMDN3 PCDHGA7 TULP4 PLEKHO2 ACSBG1 PCDHGA12 PCDHGC4 PCDHGA2 PCDHGA9 RNF111 LARGE1 TMEM214 LOC100506257 KATNAL1 PCDHGA10 PCDHGB6 PEA15 PCDHGC5 PCDHGA1 EHBP1 SPARC KIAA0930 UGGT1
PCDHGB1 PCDHGB2 NOL12 YKT6 MYSM1 LOC100132215 BRSK1 ABTB1 EXT2 SRRM3 AGK CALU CLSTN1 NOTCH2NLA NRP2 LOC728715 PCDHGB7 MIR324 CHPF2 TIAM2 KIAA1614 CHST6 NBPF3 LTBP3 ULBP2
MINAR1 PRR7-AS1 PXYLP1 WLS CTSZ KBTBD2 PPM1F MAPK11 AMIGO3 MIR658 ENDOD1 SLC26A2 FSIP1 SNORA44 FHDC1 CD101 CITED1 MIPEPP3 CD58 SNRPB2 ICAM1 QKI GPR62 COX19 MED15
TMEM229B COL5A3 LINC00673 ERLEC1 TMED4 TMEM181 DLGAP4 S100A13 PEAK1 MAFF HEG1 OSTM1 SNAP23 RNF216 RNF125 AUP1 C1orf198 NOTCH1 CRELD2 SNAI1 TANGO2 FMNL3 BMP8B RNF157-AS1 PITPNB
CHSY1 GGT7 CC2D1B NBPF10 PMM1 ITGB5 FARP2 NES OSBPL6 SLC20A1 KHDRBS3 IRGQ PURB SACS ZNF638-IT1 TNS3 GNB5 S1PR2 KIF23 LOC646778 SFXN3 GRIK1 CYB5R3 MINDY4 CBX6
MRPS11 CYP4V2 INPP5F CYTH3 HIVEP3 TUBB2A ATP1B3 DNAH5 THBS1 DUSP18 ARHGAP31 LPCAT2 SNX22 PRC1 LPP-AS2 FHIP2B B3GLCT RAI1 RELL2 SOCS5 PLEKHA4 NFE2L3 JOSD1 TMX3 TXK
PABPC1L IL1RAP RYR3 DNAAF9 CDK2AP1 SNORD12 DGCR11 RASSF4 MIR4657 CRADD S100A3 SH3BGRL3 SBF1 C1orf216 NPHP3-AS1 SMC5-DT ARAP3 ZNF513 CRTC2 GGCX LINC00310 LRP12 MAP3K12 SLC30A4 TEX261
PPIB SPRED3 PRR4 LOC100286925 GSN VWA1 JAM3 TACC1 ENTPD4 LUZP6 MTPN GDF1 ADAM10 ZNF385A ARHGEF10 TMEM222 SMAD3 RHBDD2 ZNF697 MAP2K3 ELK3 ARSB TMEM17 LIMK1 INTS15
ATE1OSP SEPTIN7 KMT2D TSPAN13 GPR3 APOBEC3B LBX2-AS1 AHRR ADAM17 LOC100133039 ZSWIM6 JAZF1 SUMF2 LZTR1 MOB3C NECAB3 ZBTB38 HIVEP2 PCBP4 FAM167B ESYT1 KIRREL3 NBPF14 SGK1 ZCCHC17
MYO1C ST3GAL4 SEC24A MAD1L1 TMPRSS5 CCAR2 ACOT7 PGF GPN2 RAPGEF5 KCNAB3 PARVB TMEM201 TCAF2 PCMT1 PIF1 APOBEC3D FICD PRR7 SNX21 LBX2 GULP1 COL4A2 TNIK CENPO
MAN2C1 HUS1 ERCC1 TBX19 POLR3H PLEC SNORD43 LYPD1 UPP1 SEPTIN7P2 KIF16B TVP23B IL16 PLOD1 ITPK1 HM13 MGAT5 RNF157 NPTN NPHP3-ACAD11 FBXO7 PRRT2 NPFF PPFIBP1 TMEM169
HMGXB4 FNTB LRGUK DLGAP1-AS2 KCNQ1OT1 CD63 LRCH3 GPNMB DLG4 ZNF812P NIM1K ATOX1 COL11A2 RP9P LRRC57 AMMECR1L ATP2B4 FKBP10 LMTK1 AMOTL1 THAP10 PAFAH1B1 RASSF8 PHLDB1 WDR73
ITGA9 ZNF516 TMED3 SGSM3 ARNT2 ABCB6 LOC100505951 UTP20 RTCB SEMA7A DUSP10 SLC7A11-AS1 ETV3 TPST2 KCNK7 CREB5 APOBEC3A SOCS2 ITM2C EVA1B AFAP1L2 PRKAR2B VPS18 PRKCD KCNN4
PYGB HPS5 GPR155 MYDGF LMLN PRMT2IP CNTNAP1 TBC1D9 TEKTIP1 CEP85L DCTN1 ANKRD52 NDRG1 EGR2 ZWILCH MTAP PNPLA3 OSGIN1 EPN2 USP12 SUSD5 SORBS1 DHRS2 CEP170 ETV5
MAPK12 TRIB2 CERS1 LOC145694 NPAS1 TPT1-AS1 ANLN SNORA48 ROPN1L EP300 REEP4 PIAS2 BMP1 PPP1R15A SNAPC2 CD59 SNORA59A LRIG3 TIMP1 LINC00265 GMPPA SNORD18A SNORD1A BRF2 FOSB
CKAP4 SNED1 POFUT1 ROCK2 KAT2B LGALS1 ZNRF2P1 NHSL1-AS1 BICD1 PSMG3 EMC1 SLC7A11 ASCC2 SELENOO EOGT CHPT1 LOC646214 IKBIP GPR39 DCTN6 SDCBP2-AS1 ITPKB DDX12P BTBD19 SEMA4F
LOC100506459 ZNF800 NIBAN1 LTBR MFSD12 APMAP FYN LAMP2 BFSP1 PFKFB4 PXN-AS1 CAPN10 CCNJL MIR1825 LOC100128130 PTGFRN RAD54L2 SLC26A6 CNIH3 DMWD PPP6R2 WNK4 ZNHIT1 LRRC17 RNF25
CYP27A1 USP8 PIMREG IMPDH1 ANXA2 CDAN1 AGAP3 SNORA5B HOXA3 COL27A1 SNX13 FAM222A ARFGAP3 MDGA1 UFD1 GXYLT2 MYH10 ZNF592 UNC45A PDS5B WDR81 UTRN ZNF106 EVI5 STARD3NL
PBK CTSA RAB4B LMF1 BCL2A1 POM121 MAPK1 GPAT4 RNF144A MLLT11 ZSCAN25 TRMT2A TNFRSF19 LOC100507564 ZDHHC8 WWTR1 CSF1 LOC100507346 SNORD18B FES TGFBI HCN2 GK5 EGFL8 MAPK6
AP1S2 SNORD102 TMEM185A MIR4658 GCNT7 PXDC1 ITPRIP BICRA SH3TC1 FLACC1 DYNLT3 POM121C NOCT ST20 P3H3 RP9 PLCB1 LPP ADGRE5 SEMA3G FMNL2 SNORD10 HDAC10 IGSF8 CRK
NR4A2 FKBP1A RASA3 FKBP1A-SDCBP2 GLMP ADCY3 GPR137B TMF1 LOC100289097 CAMTA2 MIR4728 OTUD7B IGF2R SPATA1 SSC5D RNPEPL1 XRN1 SF3A1 PHLDA3 SNORA5C LINC00667 MICAL1 HOOK3 GPR135 ADARB1
RPAP1 LATS1 TTL TTYH3 ATP6V1B2 ACAD9 LDLRAD2 CRYGS PHKG1 TMEM51 POFUT2

Low expression (742):
PEX11G, MAP4K3, CCDC163, HPD, ZNF165, ZFP90, ACSF3, LONP2, ACOT1, MRPL11, NSDHL, ZNF554, SPATA24, RFESD, CPT1A, FAIM, DNPH1, MMACHC, STX18-AS1, PLXNA3, SLC39A11, DNAI7, ACOT2, KAT8, NPR2,
AFMID, H2AC13, LOC100506248, DCAF4, ISCA2, NKAPP1, WDR59, SHKBP1, SLC9B2, SMARCC1, ABCB7, THOC3, PHOX2A, SHROOM1, PGM5P2, MIR3654, HADH, CETN2, NACA4P, XKR8, DENND10P1, MACROH2A1, UBB, SIRT5, COX7C,
LOC649330, FLVCR1-DT, LINC01144, NOX1, DHRS4L1, HNRNPCL1, SWSAP1, NARS2, NUDCD2, PDK2, ODAD1, CLTRN, TMEM238, WASHC1, BOLA1, RPL19P12, TIMM17B, SURF1, ZNF837, EEF1AKMT1, PTPMT1, RMRP, ZNF280C, SYCE2, TSGA10,
TMEM143, ZNF35, DNAJC19, VPS35, SLC25A23, NDUFA2, FBL, HNRNPK, RBBP7, FAM86C1P, MORN3, ITGAM, PPM1A, CNOT6, AUH, RPS19, WWOX, CFDP1, ZFP62, LINC02901, ATP5PD, H2AC11, RPS3, ABCC1, LAS1L,
MKS1, CLYBL, RPEL1, TAF8, FAM86C2P, NIPSNAP3B, ZXDB, MARCHF8, STX17, RPL36A-HNRNPH2, LOC100130987, RNF44, ZNHIT3, HNRNPH2, CNOT8, C10orf95, DGKE, UIMC1, MIR564, RAD51B, FBXO34, LOC643770, RPS4X, SLC44A4, STAT4,
ADPRHL1, PPA1, FKBP3, H2BC20P, DHCR7, H3C10, CNFN, PPA2, ATP5PO, THUMPD1, TMEM186, DHRS4-AS1, PAICS, MEIG1, COX7B, LOC100507291, ZSCAN31, PPP5D1P, ZNRF1, NME3, GDPD3, FAU, RPS15A, ZNF296, C4orf36,
TOB1-AS1, STX17-AS1, MATR3, NTPCR, MIR1244-1, CETN3, SNORD98, GATD3, SRPK1, IFT140, KLC4, NDUFV3, PRMT1, PTMA, PHKB, PDHA1, TEX9, PIERCE1, PRR15L, RPS11, TXLNG, KIAA1958, PEX11B, SIAH1, BRD3,
CISH, LTA4H, ZNF766, CISD1, H2AC17, RPS10-NUDT3, APOOL, CES3, RPS16, C2orf15, ZNF33A, GGACT, PARD6A, SRSF3, AIFM1, RACK1, SET, HSDL2-AS1, H1-4, POLR1H, MRPL21, ZNF48, GART, SDHAF4, CDCA7,
ZNG1B, NSA2, ATXN3, DDB1, COA8, PRDX1, NLN, HNRNPC, DDX42, CLNS1A, KLLN, MIR641, C2CD2, ZNF573, IPMK, BTRC, ZNF564, TNFRSF10A-DT, BBS2, RPP25L, UNG, C10orf95-AS1, DORIP1, DCTPP1, NDUFB6,
EAPP, ZFP1, PSMD10, CYB561, CRSP8P, ISOC1, C6orf136, ZNF571, TRAPPC6A, SIRT3, JUND, GKAP1, EIF2S3, LOC100130950, UBE2D1, CMIP, YTHDC1, C9orf40, MEIOB, RPS5, APEX1, FBXO27, COX18, LOC100507250, JAK3,
SLC37A4, PHAF1, MRPL45P2, RAB37, SLC6A9, ZNF681, LRTOMT, PDCD2L, CDC42SE2, NKAP, CCER2, SRSF1, PHF6, MAK, UBAC1, CD79A, SFXN4, UQCRBP1, EARS2, BLOC1S5, ASCC1, SLC16A13, DDX3X, RPS18, NAPSA,
REM2, RPS14, C11orf71, FAM162A, RBM41, PPIL1, IQCH-AS1, NR2C2AP, GLO1, CEP83-DT, ANAPC16, PIH1D1, EXOSC5, TRAP1, ELP4, CATSPERZ, SEC24B-AS1, PALB2, ZIC2, TTC9C, NOA1, COA5, ARF2P, BBS1, RBM4B,
SINHCAF, ACBD4, FCHSD2, MRPS27, ELAVL1, MIR423, FOXN3-AS1, ECI1, LOC100288846, SETD3, ACVR2B-AS1, RPL18, LOC100129216, NUDT7, RBKS, LRBA, TMEM41B, DUS2, CCAR1, UBXN2B, PROB1, ZNF182, MRPL49, NPEPPS, TSGA13,
PARG, RPL34, H1-0, ZFAND4, METTL9, ISOC2, RIBC1, CRHR1, ZNF619, SMARCD2, CIART, RPL10A, ILRUN, TESMIN, RAD9A, ALG1L1P, DNAJC3-DT, TGM1, LOC283588, ZNF627, ACKR2, ZMAT2, RFXANK, TMEM74B, NACA2,
ZNF416, UBE2K, GRK3, MBTD1, RPL13AP5, ZNF552, FKBP8, AK8, COX16, STARD10, NDUFC2-KCTD14, HNRNPU, FARS2, DDX46, TMEM42, FLJ37035, DNAAF2, CCDC162P, FAHD1, RNF5P1, TBCC, FAM86EP, TMEM200B, ZHX1, RPL7A,
RPS23, MAP1LC3A, FMR1, ERG28, MRS2, POLL, AMER1, CAMK1D, PDS5A, HIGD2A, TRMT5, PITX1, HMGB3, ZBTB3, RPSA2, P4HTM, METAP1, MSMO1, MED6, ACSBG2, SUPV3L1, LOC100507656, EBP, LOC113230, ZNF180,
NDUFB4, ZNF594, PTEN, NKRF, COPG2, ANAPC15, CATSPERG, GREP1, DKC1, GSPT1, METTL5, LOC400590, TMEM203, SLC11A1, NDUFS8, BEND3P3, MRPL58, UQCC3, NAT10, UQCRC2, CDC23, SBK1, WDR89, LOC729088, EID2,
RPS24, RPS10, MRPL2, PADI2, LOC100133315, PMVK, KHDRBS1, TSPAN10, SMIM11, ANKRD27, IDH1-AS1, ECHDC2, DHRS4, BPHL, ZNF33B, RPS6KA5, ZNF181, PFDN6, BTF3, TADA1, MARCHF5, AKAP1, PLD6, LOC286367, MIR4315-1,
IPO5P1, EFNA3, DNAJA2, SPIDR, FDPS, SUMO2, POLD3, UCK2, PCF11, ZNF250, MLH3, SPIN4, HINT2, ZNF22, SMIM20, PDPR, PCCA, COQ9, PKLR, OFD1, MT-TL1, ANKRD31, MVD, NDUFC2, ALDH5A1,
MPP7, LOC100293704, ESRRA, ZNF420, MRFAP1L1, UBQLN2, ZNF749, NHP2, POLR2G, C21orf91-OT1, KLHL31, RPS6KB1, ATG10, ZNF675, PEX39, JPX, ZNF114, SLC71A3P, BKGD, ZMYM3, BEND3, TMTC4, NIPSNAP1, ZNF57, HSD17B8,
IKZF2, ALKBH1, ZNF713, CWC15, MAPKAPK3, YBX3P1, PCCB, GMPS, EXOSC7, PTBP3, TTC27, DPY30, LOC100131347, RMI1, SAYSD1, AASDHPPT, ABT1, PGAP2, ZNF607, ACOT13, HPRT1, SP6, FAM120A2P, TKFC, BBOF1,
UBAC2, RPL23, SH2D4A, SLC25A38, ATP5MG, DEF6, MT-TY, DNAH11, RPP38, DARS1, RBM27, ARID4A, ALDH6A1, ENTPD3, ZNF263, STRBP, LOC646021, SLC25A39, TFAP4, MTRNR2L8, ABCA1, KCNIP2-AS1, MNAT1, CAMLG, C2orf68,
HMGA1P8, LAMP3, CATSPER3, PTCD2, DDX50, SGF29, VPS72, RPS25, RCHY1, BRD7, L2HGDH, ZBTB12, BLTP3A, VPS51, SIPA1L3, RABGAP1, EXD3, VHL, MED25, ZNF524, CHCHD6, LOC644762, USP2-AS1, APRT, TUT1,
HNRNPH3, CLMB, IVNS1ABP, AP2B1, CDCA7L, COMMD6, FBXO46, ZNF823, DENND2D, CHCHD1, SMKR1, RRAGB, CMTR2, MAP3K15, MT-TC, NDUFV1, PATL1, ZP3, THAP12, NR2C1, MAP3K21, PSMA6, MYORG, DDX11-AS1, BRCC3,
RAB40B, LOC100652972, PABIR1, ADORA2B, NAF1, LOC100506207, LINC02210, RSL1D1, WNT3, H4C3, TSEN54, HSD17B4, H1-2, ENTR1, NHERF1, TRAPPC2L, GCLC, TOR2A, UQCC2, BCKDHA, RPL9, LOC100505666, NAA35, UQCC4, ANP32B,
TTC9, LINC00663, CCNB1IP1, METTL2A, RPL27, TAF7, RAP2C, NUDT21, LIPE, RRAS2, NIPSNAP3A, BBC3, CEP44, SPACA9, TFAM, VBP1, ALKBH7, PPP4R3A, SPOP, SLC29A3, SULT2B1, ALDH7A1, RSPH1, ABHD17B, TBX10,
LOC283038, IMMP1L, LYPLAL1, TMEM126B, DTWD2, MRPL22, CARNMT1, PRRG2, TRIM27, C19orf73, NAE1, LOC93622, ZNF485, RUVBL2, OTUB1, HSPA2, PSENEN, MIR3615, TUFM, RPRD1A, SUPT3H, ETAA1, RTN3, TMEM97, CUTC,
DPH5, TERF2, MBIP, EIF3K, LMTK3, JADE3, ATP8A1, THOC2, ATXN7L3B, MED20, LOC341056, SMPDL3B, MCTS1, AK9, ERCC8, MRPS16, RPL15, LOC100506411, DCAF11, EIF1B-AS1, EBAG9, MDP1, PRIM1, SRSF7, HOOK2,
PABPN1, MIR4680, FIG4, SATL1, TCERG1, UBE2I, TOMM6, LRPPRC, COMTD1, ABCC6, HIKESHI, GLIDR, RBMX2, METTL14, RPL5, CHCHD4, TRIT1, LOC648771, UBE2D2, LARS1, ZNF253, BANF1, PGRMC2, PTGR2, CENPV,
LRRC56, RBBP4, LEAP2, HIBCH, HNRNPA1P10, NSMCE1, PRSS36, POLR3E, ZNF146, HERC5, LINC01530, HNRNPA0, CCDC74A, GEMIN2, RBMX, NMRAL1, ZNF518A
